Compounds and their targets, DrugCentral
Organism: Varicella-zoster virus (strain Dumas)

acyclovir: DNA polymerase catalytic subunit (P09252; inhibitor; mechanism of action; enzyme)
acyclovir: Thymidine kinase (P09250; kinase)
famciclovir: DNA polymerase catalytic subunit (P09252; enzyme)
sorivudine: Thymidine kinase (P09250; pIC50 5.49; kinase)
